Organism: Homo sapiens
Source: Gene Ontology annotations
Aspect: molecular function
Evidence codes: IDA direct assay

Genes annotated directly (1):
- UCHL3 (ubiquitin C-terminal hydrolase L3): enables, IDA PMID:9790970

GO term: cysteine-type deNEDDylase activity
An thiol-dependent isopeptidase activity that cleaves NEDD8 from a target protein to which it is conjugated.
Identifier: GO:0140757
Parent terms: is a cysteine-type peptidase activity; is a deNEDDylase activity
